microRNA set: TSIX
Species: Homo sapiens
Database: miEAA, NPInter mature

microRNAs (189):
hsa-miR-192-3p, hsa-miR-375-3p, hsa-miR-6088, hsa-miR-28-3p, hsa-miR-301a-3p, hsa-miR-106a-3p, hsa-miR-381-3p, hsa-miR-454-3p, hsa-miR-374b-3p, hsa-miR-519d-3p, hsa-miR-133b, hsa-miR-526b-3p, hsa-miR-143-3p, hsa-miR-129-2-3p, hsa-miR-490-3p, hsa-miR-330-3p, hsa-miR-9-5p, hsa-miR-216a-3p, hsa-miR-300, hsa-miR-520e-3p, hsa-miR-1251-5p, hsa-miR-384, hsa-miR-335-3p, hsa-miR-5195-3p, hsa-miR-302b-3p,
hsa-miR-103a-2-5p, hsa-miR-301b-3p, hsa-miR-449b-3p, hsa-miR-532-3p, hsa-miR-186-3p, hsa-miR-338-3p, hsa-miR-144-3p, hsa-miR-376b-3p, hsa-miR-590-3p, hsa-miR-877-3p, hsa-miR-129-5p, hsa-miR-340-5p, hsa-miR-613, hsa-miR-1298-5p, hsa-miR-200b-5p, hsa-miR-433-3p, hsa-miR-208b-3p, hsa-miR-130a-3p, hsa-miR-125b-5p, hsa-miR-187-3p, hsa-miR-370-3p, hsa-miR-1224-3p, hsa-miR-489-3p, hsa-miR-3184-3p, hsa-miR-410-3p,
hsa-miR-208a-3p, hsa-miR-30b-3p, hsa-miR-500b-5p, hsa-miR-499a-3p, hsa-miR-200c-3p, hsa-miR-491-3p, hsa-miR-760, hsa-miR-20b-3p, hsa-miR-214-5p, hsa-miR-365b-3p, hsa-miR-21-3p, hsa-miR-488-3p, hsa-miR-18b-5p, hsa-miR-326, hsa-miR-302a-3p, hsa-miR-23a-3p, hsa-miR-328-3p, hsa-miR-7-2-3p, hsa-miR-218-1-3p, hsa-miR-224-5p, hsa-miR-372-3p, hsa-miR-1271-3p, hsa-miR-320c, hsa-miR-96-5p, hsa-miR-155-3p,
hsa-miR-665, hsa-miR-205-5p, hsa-miR-204-3p, hsa-miR-3666, hsa-miR-4319, hsa-miR-373-3p, hsa-miR-374a-3p, hsa-miR-152-3p, hsa-miR-452-3p, hsa-miR-181b-3p, hsa-miR-551a, hsa-miR-365a-3p, hsa-miR-708-3p, hsa-miR-520a-5p, hsa-miR-320d, hsa-miR-670-5p, hsa-miR-423-5p, hsa-miR-4770, hsa-miR-1197, hsa-miR-140-3p, hsa-miR-379-3p, hsa-miR-551b-5p, hsa-miR-146b-5p, hsa-miR-6893-3p, hsa-miR-668-3p,
hsa-miR-299-3p, hsa-miR-520f-3p, hsa-miR-4295, hsa-miR-376a-3p, hsa-miR-190b-5p, hsa-miR-361-3p, hsa-miR-378c, hsa-miR-374c-5p, hsa-miR-4782-5p, hsa-miR-429, hsa-miR-30d-3p, hsa-miR-494-3p, hsa-miR-34c-5p, hsa-miR-5688, hsa-miR-3064-3p, hsa-miR-876-5p, hsa-miR-29b-2-5p, hsa-miR-493-5p, hsa-miR-331-3p, hsa-miR-215-5p, hsa-miR-3681-3p, hsa-miR-219a-5p, hsa-miR-323a-3p, hsa-miR-520d-5p, hsa-miR-6835-3p,
hsa-miR-455-3p, hsa-miR-320b, hsa-miR-134-5p, hsa-miR-362-5p, hsa-miR-506-3p, hsa-miR-212-5p, hsa-miR-6504-3p, hsa-miR-378i, hsa-miR-296-3p, hsa-miR-211-3p, hsa-miR-27b-3p, hsa-miR-5590-3p, hsa-miR-18a-3p, hsa-miR-146a-3p, hsa-miR-138-2-3p, hsa-miR-4676-3p, hsa-miR-106b-3p, hsa-miR-149-3p, hsa-miR-125a-3p, hsa-miR-3167, hsa-miR-93-3p, hsa-miR-151b, hsa-miR-4429, hsa-miR-495-3p, hsa-miR-382-5p,
hsa-miR-185-3p, hsa-miR-23b-3p, hsa-miR-6884-5p, hsa-miR-4262, hsa-miR-431-5p, hsa-miR-190a-5p, hsa-miR-29a-5p, hsa-miR-449a, hsa-miR-4735-5p, hsa-miR-409-5p, hsa-miR-424-5p, hsa-miR-3118, hsa-miR-342-3p, hsa-miR-30e-3p, hsa-miR-135b-5p, hsa-miR-139-3p, hsa-miR-520c-3p, hsa-miR-196b-3p, hsa-miR-542-3p, hsa-miR-520b-3p, hsa-miR-34a-3p, hsa-miR-151a-3p, hsa-miR-892c-3p, hsa-miR-142-3p, hsa-miR-758-3p,
hsa-miR-130b-3p, hsa-miR-371a-3p, hsa-miR-450a-1-3p, hsa-miR-4644, hsa-miR-7153-5p, hsa-miR-302e, hsa-miR-221-3p, hsa-miR-145-3p, hsa-miR-339-5p, hsa-miR-655-3p, hsa-miR-23c, hsa-miR-543, hsa-miR-302d-3p, hsa-miR-3139
